Methylmalonic Aciduria
Rattus norvegicus, SMPDB, Enrichment Map gene sets

Identifier: SMP0000200
Note: members projected from human orthologs

Genes (26):
- Echs1 (enoyl-CoA hydratase, short chain 1)
- Abat (4-aminobutyrate aminotransferase)
- Hmgcl (3-hydroxy-3-methylglutaryl-CoA lyase)
- Bckdhb (branched chain keto acid dehydrogenase E1 subunit beta)
- Bckdha (branched chain keto acid dehydrogenase E1 subunit alpha)
- Hsd17b10 (hydroxysteroid (17-beta) dehydrogenase 10)
- Auh (AU RNA binding methylglutaconyl-CoA hydratase)
- Hibch (3-hydroxyisobutyryl-CoA hydrolase)
- Dld (dihydrolipoamide dehydrogenase)
- Aldh6a1 (aldehyde dehydrogenase 6 family, member A1)
- Ivd (isovaleryl-CoA dehydrogenase)
- Pccb (propionyl-CoA carboxylase subunit beta)
- Bcat1 (branched chain amino acid transaminase 1)
- Mccc2 (methylcrotonyl-CoA carboxylase subunit 2)
- Mccc1 (methylcrotonyl-CoA carboxylase subunit 1)
- Acaa2 (acetyl-CoA acyltransferase 2)
- Acadm (acyl-CoA dehydrogenase medium chain)
- Aldh2 (aldehyde dehydrogenase 2 family member)
- Acads (acyl-CoA dehydrogenase short chain)
- Oxct1 (3-oxoacid CoA transferase 1)
- Hibadh (3-hydroxyisobutyrate dehydrogenase)
- Acat1 (acetyl-CoA acetyltransferase 1)
- Dbt (dihydrolipoamide branched chain transacylase E2)
- Hmgcs2 (3-hydroxy-3-methylglutaryl-CoA synthase 2)
- Acadsb (acyl-CoA dehydrogenase, short/branched chain)
- Aox1 (aldehyde oxidase 1)
